PMC9046571-Table 1.docx-0-ACVR2A ACVR2A
Homo sapiens, Enrichr library Rummagene kinases

Study: PMC9046571
Set type: gene sets mined from supplementary tables of open-access papers
Resource: https://rummagene.com/

Genes (78):
AMER1, ARAP3, ARID1A, AURKB, BCL2, BCR, BRCA1, CALR, CCND1, CDC73, CDKN1B, CHEK2, CREBBP, CTNNA1, CYP2D6, CYP2D7, DICER1, DYNLL1, EPAS1, EPHB1, ERCC4, ETV6, FANCD2, FAS, FGF10,
FGF3, FGFR3, FLT4, FUS, GATA6, GNAQ, H3C13, H3C14, H3C15, HMGA2, IDH2, INHBA, JAK3, KDR, KNSTRN, LRP2, MAML2, MAX, MEN1, MRE11, MTOR, MYD88, NEK11, NOTCH1, NRG1,
NTRK2, PAK3, PAX7, PDGFRB, PIK3CB, PLA2G1B, PPARG, PRKDC, PTK6, RAD51B, RARA, RELA, RICTOR, RSPO3, SDHC, SHQ1, SMAD2, SNCAIP, SPTA1, STAT3, TACSTD2, TGFBR2, TNFSF11, TRAF7, TYRO3,
WEE2, YAP1, ZNRF3
